RP11-78A19.3
Homo sapiens, miEAA, NPInter mature

microRNAs (3):
hsa-miR-129-5p, hsa-miR-374a-3p, hsa-miR-374b-3p
